Organism: Rattus norvegicus
Source: Gene Ontology annotations
Aspect: biological process
Evidence codes: ISO sequence orthology

Genes annotated directly (1):
- Fcer1a (Fc epsilon receptor Ia): involved in, ISO

GO term: type I hypersensitivity
An inflammatory response driven by antigen recognition by antibodies bound to Fc receptors on mast cells or basophils, occurring within minutes after exposure of a sensitized individual to the antigen, and leading to the release of a variety of inflammatory mediators such as histamines.
Identifier: GO:0016068
Synonyms: immediate hypersensitivity response
Parent terms: is a hypersensitivity; is a immunoglobulin mediated immune response
